Organism: Macaca mulatta
Source: Gene Ontology annotations
Aspect: molecular function
Evidence codes: IBA biological aspect of ancestor; IEA electronic annotation

Genes annotated directly (5):
- CHIA: enables, IBA; IEA
- CHIT1: enables, IEA; IBA
- CTBS (chitobiase): enables, IBA
- LOC703284: enables, IEA
- OVGP1 (oviductal glycoprotein 1): enables, IBA

Shown not to apply (2):
- CHI3L2: enables, IBA
- CHI3L1: enables, IBA

GO term: chitinase activity
Catalysis of the hydrolysis of (1->4)-beta linkages of N-acetyl-D-glucosamine (GlcNAc) polymers of chitin and chitodextrins.
Identifier: GO:0004568
Parent terms: is a hydrolase activity, hydrolyzing O-glycosyl compounds
Child terms with annotated genes: endochitinase activity (4)
